Organism: Homo sapiens
Source: Enrichr library Elsevier Pathway Collection
Set type: genes taking part in a curated pathway
Resource: http://www.transgene.ru/disease-pathways/

Genes (18):
- DDB1 (damage specific DNA binding protein 1)
- ERCC1 (ERCC excision repair 1, endonuclease non-catalytic subunit)
- ERCC2 (ERCC excision repair 2, TFIIH core complex helicase subunit)
- ERCC3 (ERCC excision repair 3, TFIIH core complex helicase subunit)
- ERCC4 (ERCC excision repair 4, endonuclease catalytic subunit)
- ERCC5 (ERCC excision repair 5, endonuclease)
- ERCC6 (ERCC excision repair 6, chromatin remodeling factor)
- ERCC8 (ERCC excision repair 8, CSA ubiquitin ligase complex subunit)
- GTF2H5 (general transcription factor IIH subunit 5)
- LIG1 (DNA ligase 1)
- PCNA (proliferating cell nuclear antigen)
- POLE (DNA polymerase epsilon, catalytic subunit)
- RAD23B (RAD23 nucleotide excision repair protein B)
- RFC1 (replication factor C subunit 1)
- TENT4A (terminal nucleotidyltransferase 4A)
- XAB2 (XPA binding protein 2)
- XPA (XPA, DNA damage recognition and repair factor)
- XPC (XPC complex subunit, DNA damage recognition and repair factor)

Gene set: Single-Strand Nucleotide Excision
